Organism: Sus scrofa
Source: Gene Ontology annotations
Aspect: molecular function
Evidence codes: IEA electronic annotation

Genes annotated directly (1):
- SULT1E1 (sulfotransferase family 1E member 1): enables, IEA

GO term: flavonol 3-sulfotransferase activity
Catalysis of the reaction: 3'-phospho-5'-adenylyl sulfate + quercetin = adenosine 3',5'-diphosphate + H+ + quercetin 3-sulfate.
Identifier: GO:0047894
Synonyms: 3'-phosphoadenylyl-sulfate:quercetin 3-sulfotransferase activity; flavonol 3-sulphotransferase activity
Parent terms: is a sulfotransferase activity
